Organism: Homo sapiens
Source: Probes & Drugs

Targets (13):
- OPRM1 (opioid receptor mu 1): biochemical pActivity 5.04
- SLC6A3 (solute carrier family 6 member 3): biochemical pActivity 5.09
- CHRM1 (cholinergic receptor muscarinic 1): cellular pActivity 5.14
- ESR2 (estrogen receptor 2): agonist
- RORC (RAR related orphan receptor C): biochemical pActivity 4.8
- TBXA2R (thromboxane A2 receptor): cellular pActivity 4.88
- ADRA1A (adrenoceptor alpha 1A): cellular pActivity 4.82
- ADORA3 (adenosine A3 receptor): biochemical pActivity 4.98
- PGR (progesterone receptor): biochemical pActivity 6.68
- ESR1 (estrogen receptor 1): agonist; biochemical pActivity 7.65; drug target
- LMNA (lamin A/C): biochemical pActivity 4.5
- AR (androgen receptor): biochemical pActivity 7.53
- ATM (ATM serine/threonine kinase): biochemical pActivity 4.4

Compound: ESTRADIOL ACETATE
